Organism: Mus musculus
Source: Mouse Genome Informatics, Mammalian Phenotype annotations of single-gene genotypes

Genes whose perturbation gives this phenotype (14):
- b2b2350Clo: b2b2350Clo/b2b2350Clo
- b2b1146Clo: b2b1146Clo/b2b1146Clo
- Mmp21 (matrix metallopeptidase 21): Mmp21<b2b2458Clo>/Mmp21<b2b2458Clo>
- Megf8 (multiple EGF-like-domains 8): Megf8<b2b1702.2Clo>/Megf8<b2b1702.2Clo>; b2b1702Clo/b2b1702Clo
- Slit3 (slit guidance ligand 3): Slit3<b2b2362.1Clo>/Slit3<b2b2362.1Clo>
- Psme4 (proteasome (prosome, macropain) activator subunit 4): Psme4<b2b1508Clo>/Psme4<b2b1508Clo>
- b2b2025Clo: b2b2025Clo/b2b2025Clo
- b2b2362Clo: b2b2362Clo/b2b2362Clo
- b2b2739Clo: b2b2739Clo/b2b2739Clo
- Nat8f5 (N-acetyltransferase 8 (GCN5-related) family member 5): Nat8f5<b2b1702.1Clo>/Nat8f5<b2b1702.1Clo>
- Foxh1 (forkhead box H1): Foxh1<b2b2662Clo>/Foxh1<b2b2662Clo>
- Ap2b1 (adaptor-related protein complex 2, beta 1 subunit): Ap2b1<b2b2321Clo>/Ap2b1<b2b2321Clo>
- Ccdc39 (coiled-coil domain containing 39): Ccdc39<b2b2025.1Clo>/Ccdc39<b2b2025.1Clo>
- Matr3 (matrin 3): Matr3<Gt(RRR075)Byg>/Matr3<+> PMID:25574029

Phenotype: double outlet right ventricle, Taussig bing type
a form of DORV in which blood from the left ventricle passes through a ventricular septal defect to the pulmonary artery, and blood from the right ventricle is directed to the aorta
Identifier: MP:0011668
Synonyms: DORV, Taussing bing
Parent terms: is a double outlet right ventricle
